intraciliary transport involved in cilium assembly (GO:0035735)
Homo sapiens, miEAA, GO Annotations indirect mature

microRNAs (75):
- hsa-miR-548x-3p
- hsa-miR-15a-5p
- hsa-miR-3681-3p
- hsa-miR-548j-3p
- hsa-miR-181b-5p
- hsa-miR-6828-3p
- hsa-miR-130a-5p
- hsa-miR-339-5p
- hsa-miR-548f-3p
- hsa-miR-181d-5p
- hsa-miR-3064-3p
- hsa-miR-335-5p
- hsa-miR-20b-5p
- hsa-miR-544a
- hsa-miR-4760-3p
- hsa-miR-222-3p
- hsa-miR-23a-3p
- hsa-miR-103a-3p
- hsa-miR-8068
- hsa-miR-23b-3p
- hsa-miR-92a-3p
- hsa-miR-3529-3p
- hsa-let-7a-5p
- hsa-miR-4524a-3p
- hsa-miR-8055
- hsa-miR-590-3p
- hsa-miR-6071
- hsa-miR-5189-3p
- hsa-miR-27b-3p
- hsa-miR-181a-5p
- hsa-miR-26a-5p
- hsa-miR-6738-3p
- hsa-miR-548ah-3p
- hsa-miR-33a-5p
- hsa-miR-548am-3p
- hsa-miR-4715-3p
- hsa-miR-216a-3p
- hsa-miR-16-5p
- hsa-miR-6754-3p
- hsa-miR-155-5p
- hsa-miR-128-3p
- hsa-miR-513a-5p
- hsa-miR-20a-5p
- hsa-miR-26b-5p
- hsa-miR-181c-5p
- hsa-miR-193b-3p
- hsa-miR-6864-3p
- hsa-miR-23c
- hsa-miR-6837-3p
- hsa-miR-4503
- hsa-miR-93-5p
- hsa-miR-195-5p
- hsa-miR-3672
- hsa-miR-2053
- hsa-miR-548aj-3p
- hsa-miR-548ar-3p
- hsa-miR-412-3p
- hsa-miR-17-5p
- hsa-miR-106b-5p
- hsa-miR-548a-3p
- hsa-miR-144-3p
- hsa-miR-338-3p
- hsa-miR-548aq-3p
- hsa-miR-548ae-3p
- hsa-miR-129-5p
- hsa-miR-3065-5p
- hsa-miR-1279
- hsa-miR-374a-5p
- hsa-miR-15b-5p
- hsa-miR-27a-3p
- hsa-miR-221-3p
- hsa-miR-519d-3p
- hsa-miR-548az-3p
- hsa-miR-548e-3p
- hsa-miR-6792-5p
